# dGMP catabolic process

Organism: Homo sapiens
Source: Gene Ontology annotations
Aspect: biological process
Evidence codes: IDA direct assay; IEA electronic annotation

The chemical reactions and pathways resulting in the breakdown of dGMP, deoxyguanosine monophosphate (2'-deoxyguanosine 5'-phosphate).

Genes annotated directly (2):
- NT5M (5',3'-nucleotidase, mitochondrial): involved in, IDA PMID:16004879
- NT5C1A (5'-nucleotidase, cytosolic IA): acts upstream of or within, IDA PMID:11133996 | involved in, IDA PMID:11133996

Genes annotated directly: involved in, IEA (5):
DNPH1, GDA, NT5C, NT5C2, XDH

Identifier: GO:0046055
Synonyms: dGMP breakdown; dGMP catabolism; dGMP degradation
Parent terms: is a purine deoxyribonucleotide catabolic process; is a purine deoxyribonucleoside monophosphate catabolic process; is a dGMP metabolic process
